# RNA Splicing, via Transesterification Reactions With Bulged Adenosine as Nucleophile (GO:0000377)

Organism: Homo sapiens
Source: Enrichr library GO Biological Process 2026
Set type: genes annotated to a Gene Ontology biological process
Resource: http://www.geneontology.org/

Genes (203):
WDR83, PRPF40B, HNRNPA1L3, DHX8, RBM42, U2AF2, METTL14, ARMC7, SF3B4, RBMX, SCNM1, SYNCRIP, RBMY1C, RNF113B, CWC27, SF3A1, SNRNP70, CASC3, HNRNPA1L2, PNN, HNRNPM, SRRM2, GEMIN5, ZNF830, RBM3,
RALY, SLU7, HTATSF1, MTREX, SNRPN, SNRPB2, FRG1, USP49, SF3B6, PRPF8, PABPC1, ZRSR2, U2AF1L4, LSM3, RBMY1B, RNPC3, PRPF31, CACTIN, U2AF1, SART3, METTL3, SNIP1, CWC22, HNRNPR, SNRPD2,
CWF19L1, PRPF4, HNRNPA1, SRSF1, CIRSR, LSM5, EFTUD2, TFIP11, CDC5L, RBMX2, RNF113A, UBL5, PPIH, GPATCH1, NOVA2, SF3B3, PPIL4, NCBP2L, TXNL4B, GPKOW, SF3B5, CWC15, PHF5A, DDX39B, SNRPD3,
SNRNP27, NCBP1, PPIL1, RBMY1A1, DHX16, C9orf78, AQR, SNRPE, HNRNPU, XAB2, SNRNP48, EIF4A3, RBMY1D, LSM2, DDX41, HNRNPA3, PDCD7, DBR1, SMU1, KIN, TRA2B, RBM48, FRA10AC1, PPIL2, SNRPA,
PRPF40A, USP39, RBMXL3, SF1, RBM10, TRA2A, PRP4K, ESS2, BCAS2, SRSF10, PPIL3, DDX5, LSM8, SNRPC, SF3B2, SNRPD1, CRNKL1, PLRG1, DDX23, RSRC1, PSME3IP1, HNRNPK, BUD13, DHX35, MFAP1,
PRPF19, NKAP, DDX39A, PRPF38A, RBM44, ZMAT5, SF3B1, SF3A3, SNRNP35, ZMAT2, SNRPF, NUCLEOLIN, CWF19L2, DHX38, RBMXL1, YTHDC1, LSM6, FAM32A, SNRNP25, RBM41, PRKRIP1, LSM4, CENATAC, RBM8A, LSM7,
SNW1, NOVA1, ZCCHC8, RBM22, GCFC2, SNRPB, GEMIN7, SNRPG, HNRNPF, NCBP2, HNRNPC, RBMY1E, WBP4, ZCRB1, SF3A2, HNRNPH3, PPIE, BUD31, CTNNBL1, RBMY1F, YJU2, IK, SYF2, CDC40, PPWD1,
CWC25, SNU13, DDX46, ISY1, RBMXL2, SNRPA1, CRIPT, MAGOHB, PRPF3, SART1, RBM6, DHX40, CD2BP2, RNPS1, SRRM1, MAGOH, HNRNPA2B1, WDR70, PRPF6, HSPA8, CIRBP, DHX15, GEMIN6, HNRNPH1, SNRNP40,
SNRNP200, RBM5, TXNL4A
